glycoprotein transport
Homo sapiens, Gene Ontology annotations

The directed movement of a glycoprotein, a protein that contains covalently bound glycose (i.e. monosaccharide) residues, into, out of or within a cell, or between cells, by means of some agent such as a transporter or pore.

Identifier: GO:0034436
Parent terms: is a protein transport; is a carbohydrate derivative transport
Aspect: biological process
Evidence codes: IDA direct assay; IEA electronic annotation

Genes annotated directly (3):
- GUK1 (guanylate kinase 1): involved in, IEA
- ABCG1 (ATP binding cassette subfamily G member 1): involved in, IDA PMID:17293612
- VLDLR (very low density lipoprotein receptor): involved in, IDA PMID:10571240
